Organism: Homo sapiens
Source: Harmonizome dataset COSMIC Cell Line Gene CNV Profiles
Set type: cell line
Association: gene-cell line associations by copy number variation of gene across cell lines
Measurement: copy number variation by microarray

Low copy number (31):
SOX5, LINC00477, MIR920, ETNK1, RFX3, MIR4473, MLLT3, MIR4474, MIR491, SNORA30, FOCAD, HACD4, IFNB1, IFNW1, IFNA21, IFNA4, IFNA17, IFNA16, IFNA10, IFNA7, IFNA14, IFNA22P, IFNA5, ELAVL2, KLHL9,
IFNA6, IFNA13, IFNA2, IFNA8, IFNA1, IFNE

Gene set: NCI-H1755
disease: adenocarcinoma; non-small cell lung cancer (lung primary) (Cell Line Ontology, CLO_0008016)
